Organism: Caenorhabditis elegans
Source: Alliance of Genome Resources curated wild-type expression

Genes expressed here (1):
- lin-12 (lin-12/Notch intracellular domain): (Nematoda Life Stage, in situ reporter) PMID:8647389

Structure: Z1.ppapp
post-embryonic cell of pedigree Z1.ppapp
Identifier: WBbt:0007664
Parent terms: is a post-embryonic cell
